# Blood-macrophage

Organism: Homo sapiens
Source: Harmonizome dataset Tabula Sapiens Gene-Cell Associations
Set type: cell type
Association: gene-cell type associations by differential expression of gene across cell types
Measurement: gene expression by RNA-seq

macrophage from blood associated with CL_0000235 (Tabula Sapiens)

Genes (100):
TNFSF13 CFP GABARAP ATP6V0C TREX1 TRAPPC5 IFI30 WDR83OS SUPT4H1 DNAJC25-GNG10 GNG10 NME2 ALDOA CD68 STXBP2 UBXN11 RAB24 BCKDHA GSTM1 NBPF14 MAN2B1 ZYX NCF1 EIF4EBP3 ATG16L2
SAP25 MYO15B CLEC4A IGFLR1 SULT1A1 TCIRG1 FGR COTL1 CARD9 NBPF26 MYO1G MRPS24 SH3BGRL3 PLCB2 OVCA2 UCP2 RAB44 PSMA6 CDH23 PRAM1 SNX32 HAUS4 IRF5 ARRB2 ACCS
SPI1 RIN3 ARHGAP4 LILRB2 CACNA2D4 HCLS1 NRROS PSMB10 THTPA ARAP1 DLGAP3 NAAA IL17RA TNK2 GPBAR1 NAIP ARHGAP27 RHOG TBXAS1 SLC11A1 PYCARD FKBP1C MYO1F TIPE2 AGTRAP
AIF1 CHKB PLB1 RASGRP4 DPEP2 ZP3 S100A4 PSTPIP1 HCK ALDH3B1 PARVG ALOX5 NBPF10 CARD16 RPS6KA4 PTPN6 SCO2 CASP1 FCHO1 DOK3 GLIPR2 KCNAB2 PRRG3 TYROBP STAB1
